# Mifepristone

Organism: Homo sapiens
Source: Enrichr library MAGMA Drugs and Diseases
Set type: genes mapped to variants associated with a trait
Resource: https://github.com/nybell/drugsets/tree/main/DATA/GENESETS

Genes (20):
- ABCB1 (ATP binding cassette subfamily B member 1)
- AR (androgen receptor)
- BAZ2B (bromodomain adjacent to zinc finger domain 2B)
- BDNF (brain derived neurotrophic factor)
- CBX1 (chromobox 1)
- CYP3A4 (cytochrome P450 family 3 subfamily A member 4)
- DRD1 (dopamine receptor D1)
- EHMT2 (euchromatic histone lysine methyltransferase 2)
- GNAS (GNAS complex locus)
- KDM4A (lysine demethylase 4A)
- KLK3 (kallikrein related peptidase 3)
- LIF (LIF interleukin 6 family cytokine)
- MPHOSPH8 (M-phase phosphoprotein 8)
- MTOR (mechanistic target of rapamycin kinase)
- NFE2L2 (NFE2 like bZIP transcription factor 2)
- NPSR1 (neuropeptide S receptor 1)
- NR1I2 (nuclear receptor subfamily 1 group I member 2)
- NR3C1 (nuclear receptor subfamily 3 group C member 1)
- PGR (progesterone receptor)
- SI (sucrase-isomaltase)
